Organism: Danio rerio
Source: FishEnrichr library GO Biological Process 2018
Set type: genes annotated to a Gene Ontology biological process

Genes (11):
foxp2 fgfr1a adcy5 ache entpd1 pebp1 glra1 adcyap1a adcyap1b entpd2b entpd2a

Gene list: response to ethanol (GO:0045471)
